# amino acid transport

Organism: Homo sapiens
Source: Gene Ontology annotations
Aspect: biological process
Evidence codes: IBA biological aspect of ancestor; IDA direct assay; IEA electronic annotation; IMP mutant phenotype; ISS sequence or structural similarity; TAS traceable author statement

The directed movement of amino acids, organic acids containing one or more amino substituents, into, out of or within a cell, or between cells, by means of some agent such as a transporter or pore.

Genes annotated directly (16):
- CLN3 (CLN3 lysosomal/endosomal transmembrane protein, battenin): involved in, IBA; IEA
- SLC38A2 (solute carrier family 38 member 2): involved in, IDA PMID:15774260; IMP PMID:15922329; IDA PMID:16621798; TAS
- SLC3A1 (solute carrier family 3 member 1): involved in, TAS PMID:10799513; IBA; IEA
- SLC3A2 (solute carrier family 3 member 2): involved in, TAS PMID:10673541; IEA
- SLC6A12 (solute carrier family 6 member 12): involved in, TAS; IBA
- SLC6A20 (solute carrier family 6 member 20): involved in, IDA PMID:15632147; TAS
- SLC6A6 (solute carrier family 6 member 6): involved in, TAS; IBA
- SLC7A1 (solute carrier family 7 member 1): involved in, TAS; IEA
- SLC7A10 (solute carrier family 7 member 10): involved in, TAS PMID:10734121
- SLC7A11 (solute carrier family 7 member 11): involved in, IEA
- SLC7A2 (solute carrier family 7 member 2): involved in, TAS; IEA
- SLC7A3 (solute carrier family 7 member 3): involved in, TAS; IEA; IBA
- SLC7A5 (solute carrier family 7 member 5): involved in, IEA
- SLC7A8 (solute carrier family 7 member 8): involved in, IDA PMID:10391915; IDA PMID:10574970; IDA PMID:15918515; TAS; 1 more
- SLC7A9 (solute carrier family 7 member 9): involved in, IEA
- SLCO5A1 (solute carrier organic anion transporter family member 5A1): involved in, IDA PMID:42231149

Genes annotated directly: involved in, TAS (20):
- SLC1A2 (solute carrier family 1 member 2)
- SLC6A14 (solute carrier family 6 member 14)
- SLC1A7 (solute carrier family 1 member 7)
- SLC38A5 (solute carrier family 38 member 5)
- SLC6A15 (solute carrier family 6 member 15)
- SLC38A1 (solute carrier family 38 member 1)
- SLC25A29 (solute carrier family 25 member 29)
- SLC36A1 (solute carrier family 36 member 1)
- SLC1A3 (solute carrier family 1 member 3)
- SLC36A2 (solute carrier family 36 member 2)
- SLC1A6 (solute carrier family 1 member 6)
- SLC43A2 (solute carrier family 43 member 2)
- SLC1A1 (solute carrier family 1 member 1)
- SLC6A19 (solute carrier family 6 member 19)
- SLC38A4 (solute carrier family 38 member 4)
- SLC16A10 (solute carrier family 16 member 10)
- SLC38A3 (solute carrier family 38 member 3)
- SLC43A1 (solute carrier family 43 member 1)
- SLC1A5 (solute carrier family 1 member 5)
- SLC1A4 (solute carrier family 1 member 4)

Genes annotated directly: involved in, IBA (10):
SLC6A1, SLC6A11, SLC6A13, SLC6A16, SLC6A2, SLC6A3, SLC6A4, SLC6A8, SLC7A14, SLC7A4

Shown not to apply (2):
- PDPN (podoplanin): involved in, ISS
- SLC6A18 (solute carrier family 6 member 18): involved in, IMP PMID:26240152

Further genes annotated to more specific terms (69):
ACE2, ARL6IP5, BEST1, CLTRN, CTNS, GIPC1, GJA1, GRM2, KCNK1, KCNK2, LLGL2, LRRC8A, LRRC8B, LRRC8C, LRRC8D, LRRC8E, MFSD12, NHERF1, NTSR1, PNOC, PRAF2, SFXN1, SFXN2, SFXN3, SLC15A4,
SLC16A2, SLC17A6, SLC17A7, SLC17A8, SLC22A2, SLC22A4, SLC25A12, SLC25A13, SLC25A15, SLC25A18, SLC25A2, SLC25A22, SLC25A26, SLC25A38, SLC25A45, SLC32A1, SLC36A3, SLC36A4, SLC38A10, SLC38A11, SLC38A6, SLC38A7, SLC38A8, SLC38A9, SLC47A1,
SLC66A1, SLC66A1LP, SLC6A17, SLC6A5, SLC6A7, SLC6A9, SLC7A13, SLC7A5P1, SLC7A5P2, SLC7A6, SLC7A7, SLCO3A1, TMEM44, TSPO2, TTYH1, TTYH2, TTYH3, UCP2, VPS54

Identifier: GO:0006865
Parent terms: is a transport
Child terms with annotated genes: amino acid transmembrane transport (96); acidic amino acid transport (44); basic amino acid transport (23); neutral amino acid transport (51); L-amino acid transport (77); gamma-aminobutyric acid transport (13); methionine transport (3); ornithine transport (7); tryptophan transport (7); hydroxyproline transport (1); D-amino acid transport (5); amino acid import (2); amino acid neurotransmitter reuptake (4)
